axonal fasciculation
Homo sapiens, miEAA, miRPathDB GO Biological process mature

microRNAs (1):
- hsa-miR-3191-5p
